GO term: NLS-bearing protein import into nucleus
Species: Saccharomyces cerevisiae S288C
Database: Gene Ontology annotations
Description: The directed movement of a protein bearing a nuclear localization signal (NLS) from the cytoplasm into the nucleus, across the nuclear envelope.
Identifier: GO:0006607
Synonyms: NLS-bearing substrate import into cell nucleus; NLS-bearing substrate import into nucleus; NLS-bearing substrate transport from cytoplasm to nucleus; NLS-bearing substrate-nucleus import
Parent terms: is a protein import into nucleus
Aspect: biological process
Evidence codes: IBA biological aspect of ancestor; IDA direct assay; IGI genetic interaction; IMP mutant phenotype

Genes annotated directly (16):
- ASM4 (FG-nucleoporin ASM4): involved in, IBA
- KAP114 (karyopherin KAP114): involved in, IMP PMID:12456659
- KAP123 (karyopherin KAP123): involved in, IMP PMID:11694505
- KAP95 (karyopherin beta): involved in, IMP (has input PCT1) PMID:19141610; IMP (has input MIG2) PMID:23131016
- NAP1 (histone chaperone NAP1): involved in, IMP PMID:12456659
- NSP1 (FG-nucleoporin NSP1): involved in, IGI with NUP100 PMID:15039779; IGI with NUP145 PMID:15039779
- NUP1 (FG-nucleoporin NUP1): involved in, IMP PMID:11046143; IGI with NUP60 PMID:15039779; IGI with NUP159 PMID:15039779; IGI with NUP42 PMID:15039779; 2 more
- NUP100 (FG-nucleoporin NUP100): involved in, IGI with NUP145 PMID:15039779; IGI with NUP57 PMID:15039779
- NUP145 (nucleocytoplasmic transporter NUP145): involved in, IGI with NUP100 PMID:15039779; IGI with NUP57 PMID:15039779
- NUP159 (FG-nucleoporin NUP159): involved in, IGI with NUP60 PMID:15039779; IGI with NUP42 PMID:15039779; IGI with NUP2 PMID:15039779; IGI with NUP1 PMID:15039779; 1 more
- NUP2 (nucleoporin NUP2): involved in, IDA PMID:11046143; IMP PMID:11046143; IDA PMID:11867631; IGI with NUP60 PMID:15039779; 3 more
- NUP42 (FG-nucleoporin NUP42): involved in, IGI with NUP60 PMID:15039779; IGI with NUP159 PMID:15039779; IGI with NUP2 PMID:15039779; IGI with NUP1 PMID:15039779
- NUP53 (FG-nucleoporin NUP53): involved in, IGI with KAP95 PMID:11071914; IMP PMID:11071914; IBA
- NUP57 (FG-nucleoporin NUP57): involved in, IGI with NUP100 PMID:15039779; IGI with NUP145 PMID:15039779; IBA
- NUP60 (FG-nucleoporin NUP60): involved in, IMP PMID:11535617; IGI with NUP159 PMID:15039779; IGI with NUP42 PMID:15039779; IGI with NUP2 PMID:15039779; 2 more
- SRP1 (karyopherin alpha): involved in, IMP (has input PCT1) PMID:19141610; IBA
